# increased CD11b-low dendritic cell number

Organism: Mus musculus
Source: Mouse Genome Informatics, Mammalian Phenotype annotations of single-gene genotypes

increase in the number of dendritic cells expressing low levels of CD11b which usually express CD8, depend on Irf8 and Batf3 for their development and are responsible for cross-presentation

Genes whose perturbation gives this phenotype (3):
- Bach2 (BTB and CNC homology, basic leucine zipper transcription factor 2): Bach2<tm1a(EUCOMM)Wtsi>/Bach2<tm1a(EUCOMM)Wtsi>
- Dph6 (diphthamine biosynthesis 6): Dph6<tm1a(KOMP)Wtsi>/Dph6<tm1a(KOMP)Wtsi>
- Pclaf (PCNA clamp associated factor): Pclaf<tm1a(EUCOMM)Wtsi>/Pclaf<tm1a(EUCOMM)Wtsi>

Identifier: MP:0013651
Parent terms: is a increased dendritic cell number; is a abnormal CD11b-low dendritic cell number
